Cell type: T cell, Pancreas
Species: Mus musculus
Database: CellMarker 2.0
Cell Ontology: CL:0000084
Papers: Loss of Rnf43 Accelerates Kras-Mediated Neoplasia and Remodels the Tumor Immune Microenvironment in Pancreatic Adenocarcinoma. Gastroenterology 2022 (PMID 34973294)
Tissue: Pancreas
Condition: normal

Marker genes (2):
- Cd3e (CD3 antigen, epsilon polypeptide): experiment (PMID 34973294)
- Cd3d (CD3 antigen, delta polypeptide): experiment (PMID 34973294)
